Cerebrosterol
Homo sapiens, Probes & Drugs

Targets (12):
- GRIN2A (glutamate ionotropic receptor NMDA type subunit 2A): cellular pActivity 6.67
- GRIN3B (glutamate ionotropic receptor NMDA type subunit 3B): cellular pActivity 5.92
- GRIN1 (glutamate ionotropic receptor NMDA type subunit 1): cellular pActivity 6.67
- GRIN2B (glutamate ionotropic receptor NMDA type subunit 2B): cellular pActivity 6.28
- OSBP2 (oxysterol binding protein 2): biochemical pActivity 6.4
- NR1H3 (nuclear receptor subfamily 1 group H member 3): agonist; biochemical pActivity 5.4
- NR1H2 (nuclear receptor subfamily 1 group H member 2): agonist; biochemical pActivity 5.5
- GRIN2D (glutamate ionotropic receptor NMDA type subunit 2D): cellular pActivity 5.92
- RORC (RAR related orphan receptor C): cellular pActivity 8.0
- OSBP (oxysterol binding protein): biochemical pActivity 6.48
- GRIN3A (glutamate ionotropic receptor NMDA type subunit 3A): cellular pActivity 5.92
- GRIN2C (glutamate ionotropic receptor NMDA type subunit 2C): cellular pActivity 5.92
